# PMC6766969-PATH-249-90-s006.xlsx-TAB S2 b-Supplementary Table S2 B Top 100 Upregulated And Downregulated Genes In TAF15-NR4A3 Vs EWSR1-NR4A3 Engineered Cell Models NR4A3

Organism: Homo sapiens
Source: Enrichr library Rummagene transcription factors
Set type: gene sets mined from supplementary tables of open-access papers
Resource: https://rummagene.com/

Genes (94):
ENTREP2, RYR3, SCD, ZIC5, C2, CLIC5, PCDH9, SPTA1, ELMO1, NKX3-2, KCND3, DYSF, ITGA9, NUTM1, MYORG, NPNT, COL4A3, SPSB4, HMCN1, TUBA3D, GDPD4, KCNJ12, TRPC7, RGS16, HS3ST5,
THBS4, KIF26B, MYOM2, RASL11B, PROM1, ST3GAL1, RET, LPL, CD74, KCNQ3, PARM1, SHISAL1, MARVELD3, CCDC88C, DHRS3, MAPK4, SGPP2, LRP1B, BMP7, RGS6, FGFR2, FADS2, GAPT, SCN1B, TMC6,
TMEM178B, POU3F1, KCND2, KCNS2, DHCR7, LMX1B, TRIM17, TAF15, PAX2, KCNJ18, CFTR, CHRNA3, PCSK9, SMR3B, LRP2, CD82, SV2B, LRRC55, RTN4R, GABBR2, NRN1, TUBA8, NEBL, HSD17B2, LRRN2,
IRF4, ISM2, APCDD1, SPON1, ITIH5, ADAMTS14, GATA4, PPP1R16B, IL27RA, ACAN, CR2, TUBA3C, PTPRD, NKX2-4, B3GNT4, CCND2, RASGEF1C, PRKCQ, LIN7A

Study: PMC6766969
